Organism: Homo sapiens
Source: Gene Ontology annotations
Aspect: molecular function
Evidence codes: IDA direct assay; IPI physical interaction

Genes annotated directly (2):
- DDX5 (DEAD-box helicase 5): enables, IPI with SMAD1 PMID:18548003
- HMGA2 (high mobility group AT-hook 2): enables, IDA PMID:18832382

GO term: MH2 domain binding
Binding to a MH2 (MAD homology 2) protein domain. The MH2 domain is found at the carboxy-terminus of MAD related proteins such as Smads. The MH2 domain mediates interaction with a wide variety of proteins and provides specificity and selectivity to Smad function and also is critical for mediating interactions in Smad oligomers.
Identifier: GO:0035500
Synonyms: MAD homology 2 domain binding
Parent terms: is a protein domain specific binding
